negative regulation of mRNA catabolic process
Candidozyma auris, Gene Ontology annotations

Any process that stops, prevents or reduces the frequency, rate or extent of mRNA catabolic process.

Identifier: GO:1902373
Synonyms: down regulation of mRNA breakdown; down regulation of mRNA catabolic process; down regulation of mRNA catabolism; down regulation of mRNA degradation; down-regulation of mRNA breakdown; down-regulation of mRNA catabolic process
Parent terms: is a positive regulation of gene expression; is a regulation of mRNA catabolic process; is a negative regulation of RNA catabolic process; is a negative regulation of mRNA metabolic process
Regulates: negatively regulates mRNA catabolic process
Child terms with annotated genes: mRNA stabilization (1); negative regulation of nuclear mRNA surveillance of meiosis-specific transcripts (1)
Aspect: biological process
Evidence codes: IEA electronic annotation

Genes annotated directly (1):
- B9J08_004991: acts upstream of or within, IEA

Further genes annotated to more specific terms (2):
B9J08_001439 B9J08_002649
